Gene set: EGF EGFR signaling
Species: Homo sapiens
Database: Harmonizome dataset WikiPathways Pathways 2024
Link: https://www.wikipathways.org/pathways/WP437.html
Set type: pathway
Association: protein-pathway associations from curated pathways
Measurement: association by literature curation

Genes (159):
ABI1 ABL1 AKT1 AP2A1 AP2B1 AP2M1 AP2S1 ARF6 ARHGEF1 ASAP1 ATF1 ATXN2 BCAR1 BRAF CAMK2A CAV1 CAV2 CBL CBLB CBLC CDC42 CFL1 CREB1 CRK CRKL
CSK DNM1 DOK2 E2F1 EGF EGFR EIF4EBP1 ELK1 ELK4 EPN1 EPS15 EPS15L1 EPS8 ERBB2 ERRFI1 FOS FOSB FOXO1 FOXO4 GAB1 GAB2 GJA1 GRB10 GRB2 HGS
HRAS INPP5D INPPL1 IQGAP1 IQSEC1 ITCH JAK1 JAK2 JUN JUND KRAS LIMK2 MAP2K1 MAP2K2 MAP2K5 MAP3K1 MAP3K2 MAP3K3 MAP3K4 MAP4K1 MAPK1 MAPK14 MAPK4 MAPK7 MAPK8
MAPK9 MEF2A MEF2C MEF2D MT-CO2 MTOR NCK1 NCK2 NCOA3 NDUFA13 NEDD4 NEDD8 NOS3 PAK1 PCNA PDPK1 PEBP1 PIAS3 PIK3C2B PIK3R1 PIK3R2 PLCE1 PLCG1 PLD1 PLD2
PLSCR1 PRKCA PRKCB PRKCD PRKCI PRKCZ PTEN PTK2 PTK2B PTK6 PTPN11 PTPN12 PTPN5 PTPRR PXDN RAB5A RAC1 RAF1 RALA RALB RALBP1 RALGDS RAP1A RASA1 REPS2
RICTOR RIN1 ROCK1 RPS6KA1 RPS6KA2 RPS6KA3 RPS6KA5 RPS6KB1 SH2D2A SH3GL2 SH3GL3 SH3KBP1 SHC1 SOS1 SOS2 SP1 SPRY2 SRC STAM STAM2 STAMBP STAT1 STAT3 STAT5A STAT5B
STMN1 STXBP1 SYNJ1 TNK2 USP6NL USP8 VAV1 VAV2 VAV3
